Organism: Homo sapiens
Source: Harmonizome dataset HMDB Metabolites of Enzymes
Set type: metabolite
Association: protein-metabolite associations by manual literature curation
Measurement: association by literature curation

Genes (34):
CPT1B, LIPA, CETP, APOB, APOE, PNPLA3, MTTP, PNLIPRP2, MOGAT1, DGAT2, LPL, CPT2, APOA5, PNLIP, LIPG, DGAT1, PNPLA4, APOA4, CD36, CEL, LIPF, PNLIPRP1, CES1, MOGAT2, P4HB,
MGLL, CPT1A, SLC27A1, PLB1, APOA1, LIPC, MOGAT3, LIPE, APOC3

Gene list: TG(18:1(11Z)/18:3(9Z,12Z,15Z)/22:1(13Z))
Link: http://www.hmdb.ca/metabolites/HMDB49559
